microRNA set: renal filtration (GO:0097205)
Species: Rattus norvegicus
Database: miEAA, GO Annotations indirect mature

microRNAs (1):
- rno-miR-499-5p
